Coccidioides posadasii C735 delta SOWgp: curated Gene Ontology annotations
Source: UniProt-GOA
Evidence codes: EXP inferred from experiment; IDA direct assay; ISS sequence or structural similarity

arginase activity (molecular function, GO:0004053)
- ARG (Arginase): enables, ISS

metallocarboxypeptidase activity (molecular function, GO:0004181)
- ECM14 (Inactive metallocarboxypeptidase ECM14): NOT enables, ISS

metallopeptidase activity (molecular function, GO:0008237)
- MEP1 (Extracellular metalloprotease 1): enables, IDA PMID:16177346

signal peptidase activity (molecular function, GO:0009003)
- SEC11 (Signal peptidase complex catalytic subunit SEC11): enables, ISS

symbiont-mediated evasion of recognition by host pattern recognition receptor (biological process, GO:0141141)
- MEP1: involved in, EXP PMID:16177346

endoplasmic reticulum membrane (cellular component, GO:0005789)
- SEC11: located in, ISS

extracellular region (cellular component, GO:0005576)
- ECM14: located in, ISS
- MEP1: located in, IDA PMID:16177346
- PEP3 (Aspartic protease PEP3): located in, ISS

vacuolar membrane (cellular component, GO:0005774)
- CPC735_004820 (Vacuolar membrane protease): located in, ISS

vacuole (cellular component, GO:0005773)
- ECM14: located in, ISS
